microRNA set: ACADVL
Species: Homo sapiens
Database: miEAA, NPInter mature

microRNAs (65):
- hsa-miR-100-3p
- hsa-miR-1197
- hsa-miR-1226-3p
- hsa-miR-124-3p
- hsa-miR-126-3p
- hsa-miR-1260a
- hsa-miR-1263
- hsa-miR-1265
- hsa-miR-1291
- hsa-miR-1302
- hsa-miR-1306-3p
- hsa-miR-1322
- hsa-miR-149-3p
- hsa-miR-150-3p
- hsa-miR-1827
- hsa-miR-183-3p
- hsa-miR-188-3p
- hsa-miR-193a-3p
- hsa-miR-193b-3p
- hsa-miR-2278
- hsa-miR-302a-3p
- hsa-miR-302b-3p
- hsa-miR-302c-3p
- hsa-miR-302d-3p
- hsa-miR-302e
- hsa-miR-3064-3p
- hsa-miR-31-5p
- hsa-miR-3133
- hsa-miR-3184-3p
- hsa-miR-330-3p
- hsa-miR-331-3p
- hsa-miR-335-3p
- hsa-miR-33b-3p
- hsa-miR-34b-3p
- hsa-miR-372-3p
- hsa-miR-373-3p
- hsa-miR-423-5p
- hsa-miR-4269
- hsa-miR-4298
- hsa-miR-432-3p
- hsa-miR-4458
- hsa-miR-449c-3p
- hsa-miR-4500
- hsa-miR-450a-5p
- hsa-miR-497-3p
- hsa-miR-506-3p
- hsa-miR-520a-3p
- hsa-miR-520b-3p
- hsa-miR-520c-3p
- hsa-miR-520d-3p
- hsa-miR-520e-3p
- hsa-miR-526b-3p
- hsa-miR-532-3p
- hsa-miR-551a
- hsa-miR-612
- hsa-miR-615-3p
- hsa-miR-6504-3p
- hsa-miR-656-3p
- hsa-miR-664a-3p
- hsa-miR-6866-3p
- hsa-miR-760
- hsa-miR-892b
- hsa-miR-944
- hsa-miR-99a-3p
- hsa-miR-99b-3p
